Organism: Caenorhabditis elegans
Source: WormBase phenotype annotations

Genes whose perturbation gives this phenotype (2):
- daf-22 (Non-specific lipid-transfer protein-like 2): (allele) WBPaper00040651
- npr-1 (Neuropeptide receptor npr-1): (allele) WBPaper00040651

Phenotype: pheromone behavioral response variant
Animals exhibit variations in the behavioral response to pheromones, compared to control.
Identifier: WBPhenotype:0002405
Parent terms: is a chemosensory behavior variant
